L-valine catabolic process
Gallus gallus, Gene Ontology annotations

The chemical reactions and pathways resulting in the breakdown of L-valine.

Identifier: GO:0006574
Synonyms: valine breakdown; valine catabolism; valine degradation
Parent terms: is a branched-chain amino acid catabolic process; is a proteinogenic amino acid catabolic process
Aspect: biological process
Evidence codes: IBA biological aspect of ancestor; IEA electronic annotation

Genes annotated directly (3):
- BCKDHB (branched chain keto acid dehydrogenase E1 subunit beta): involved in, IEA
- DBT (dihydrolipoamide branched chain transacylase E2): involved in, IEA
- ECHS1 (enoyl-CoA hydratase, short chain 1): involved in, IEA

Genes annotated directly: involved in, IBA; IEA (4):
ALDH6A1, BCAT1, HIBADH, HIBCH
